PC(18:0/18:4(6Z,9Z,12Z,15Z))
Homo sapiens, Harmonizome dataset HMDB Metabolites of Enzymes

Link: http://www.hmdb.ca/metabolites/HMDB08042
Set type: metabolite
Association: protein-metabolite associations by manual literature curation
Measurement: association by literature curation

Genes (77):
ABCB4 APOA5 ARFGAP1 ATP10A ATP10B ATP10D ATP11A ATP11B ATP11C ATP8A1 ATP8A2 ATP8B1 ATP8B2 ATP8B3 ATP8B4 ATP9A BDH1 CEPT1 CHKA CHPT1 CLC LCAT LPCAT1 LPCAT2 LPCAT3
LRAT LYPLA1 LYPLA2 MOGAT2 PCTP PCYT1A PCYT1B PEBP1 PEBP4 PEMT PITPNA PITPNB PITPNM1 PITPNM2 PITPNM3 PLA2G10 PLA2G12A PLA2G12B PLA2G15 PLA2G1B PLA2G2A PLA2G2C PLA2G2D PLA2G2E PLA2G2F
PLA2G3 PLA2G4A PLA2G4B PLA2G4C PLA2G4D PLA2G4E PLA2G4F PLA2G5 PLA2G6 PLB1 PLCD3 PLD1 PLD2 PLD3 PLD4 PLD6 PLSCR1 PLSCR2 PLSCR3 PLSCR4 PLSCR5 PLTP PNPLA6 PTDSS1 SCGB1A1
SGMS1 SGMS2
